MP:0009409 abnormal skeletal muscle fiber type ratio
Mus musculus, Enrichr library MGI Mammalian Phenotype 2017

Set type: genes associated with a phenotype

Genes (30):
Agrn Als2 Apobec2 Bcl2 Cacna1s Cfl2 Cisd2 Foxj3 Gas7 Hba-a1 Hbb-b1 Hspg2 Itga7 Lep Mb Myh1 Myoz1 Myoz2 Nr1d1 Ppp3ca Ppp3cb Scyl1 Selenon Slc2a4 Smtnl1
Sspn Tnnt1 Trim32 Wfikkn2 Zfp106
